Organism: Drosophila melanogaster
Source: Gene Ontology annotations
Aspect: molecular function
Evidence codes: IEA electronic annotation

Genes annotated directly (1):
- CG30016 (uncharacterized protein): enables, IEA

GO term: hydroxyisourate hydrolase activity
Catalysis of the reaction: 5-hydroxyisourate + H2O = 5-hydroxy-2-oxo-4-ureido-2,5-dihydro-1H-imidazole-5-carboxylate + H+.
Identifier: GO:0033971
Parent terms: is a hydrolase activity, acting on carbon-nitrogen (but not peptide) bonds, in cyclic amides
